Phenotype: Ichthyosis
Organism: Homo sapiens
Source: Human Phenotype Ontology gene annotations
An abnormality of the skin characterized the presence of excessive amounts of dry surface scales on the skin resulting from an abnormality of keratinization.
Identifier: HP:0008064
Synonyms: Ichthyosiform abnormality of the skin; Ichthyotic skin
Parent terms: is a Epidermal thickening
Child terms with annotated genes: Postnatal-onset ichthyosiform erythroderma (1); Congenital ichthyosiform erythroderma (32); Generalized ichthyosis (6); Localized epidermolytic hyperkeratosis (2); Ichthyosis linearis circumflexa (1); Ichthyosis follicularis (2)

Genes with this phenotype in their diseases (142):
- AARS1 (alanyl-tRNA synthetase 1): Trichothiodystrophy (ORPHA:33364, occasional)
- ABCA12 (ATP binding cassette subfamily A member 12): Lamellar ichthyosis (ORPHA:313, very frequent); Harlequin ichthyosis (ORPHA:457, very frequent); Congenital ichthyosiform erythroderma (ORPHA:79394, very frequent)
- AHSG (alpha 2-HS glycoprotein): Alopecia-intellectual disability syndrome (ORPHA:2850, frequent)
- ALDH3A2 (aldehyde dehydrogenase 3 family member A2): Sjogren-Larsson syndrome (OMIM:270200, 36/36)
- ALOX12B (arachidonate 12-lipoxygenase, 12R type): Self-improving collodion baby (ORPHA:281122, very frequent); Lamellar ichthyosis (ORPHA:313, very frequent); Congenital ichthyosiform erythroderma (ORPHA:79394, very frequent)
- ALOXE3 (arachidonate epidermal lipoxygenase 3): Self-improving collodion baby (ORPHA:281122, very frequent); Lamellar ichthyosis (ORPHA:313, very frequent); autosomal recessive congenital ichthyosis 3 (OMIM:606545, 3/3); 1 more
- ANOS1 (anosmin 1): Kallmann syndrome (ORPHA:478, occasional)
- AP1B1 (adaptor related protein complex 1 subunit beta 1): ichthyosiform erythroderma, corneal involvement, and hearing loss (OMIM:242150, 3/3); MEDNIK syndrome (ORPHA:171851, very frequent)
- AP1S1 (adaptor related protein complex 1 subunit sigma 1): MEDNIK syndrome (OMIM:609313, 6/6); MEDNIK syndrome (ORPHA:171851, very frequent)
- ARSL (arylsulfatase L): X-linked chondrodysplasia punctata 1 (OMIM:302950)
- ASPRV1 (aspartic peptidase retroviral like 1): Lamellar ichthyosis (ORPHA:313, very frequent)
- BRAF (B-Raf proto-oncogene, serine/threonine kinase): cardiofaciocutaneous syndrome 1 (OMIM:115150); Cardiofaciocutaneous syndrome (ORPHA:1340, frequent)
- CARD14 (caspase recruitment domain family member 14): Pityriasis rubra pilaris (ORPHA:2897, occasional)
- CARMIL2 (capping protein regulator and myosin 1 linker 2): severe combined immunodeficiency due to CARMIL2 deficiency (OMIM:618131, 1/6)
- CARS1 (cysteinyl-tRNA synthetase 1): Trichothiodystrophy (ORPHA:33364, occasional)
- CCDC141 (coiled-coil domain containing 141): Kallmann syndrome (ORPHA:478, occasional)
- CERS3 (ceramide synthase 3): Congenital ichthyosiform erythroderma (ORPHA:79394, very frequent)
- CHD7 (chromodomain helicase DNA binding protein 7): Kallmann syndrome (ORPHA:478, occasional)
- CHKB (choline kinase beta): megaconial type congenital muscular dystrophy (OMIM:602541)
- CLDN1 (claudin 1): Neonatal ichthyosis-sclerosing cholangitis syndrome (ORPHA:59303, very frequent); neonatal ichthyosis-sclerosing cholangitis syndrome (OMIM:607626, 4/4)
- COL4A3 (collagen type IV alpha 3 chain): X-linked Alport syndrome (OMIM:301050)
- COL4A4 (collagen type IV alpha 4 chain): X-linked Alport syndrome (OMIM:301050)
- COL4A5 (collagen type IV alpha 5 chain): X-linked Alport syndrome (OMIM:301050)
- CSTA (cystatin A): peeling skin syndrome 4 (OMIM:607936); Acral peeling skin syndrome (ORPHA:263534, frequent)
- CWC27 (CWC27 spliceosome associated cyclophilin): metaphyseal chondrodysplasia-retinitis pigmentosa syndrome (OMIM:250410, 2/10); Brachydactyly-short stature-retinitis pigmentosa syndrome (ORPHA:166035, occasional)
- CYP4F22 (cytochrome P450 family 4 subfamily F member 22): Lamellar ichthyosis (ORPHA:313, very frequent)
- DBR1 (debranching RNA lariats 1): Trichothiodystrophy (ORPHA:33364, occasional)
- DCC (DCC netrin 1 receptor): Kallmann syndrome (ORPHA:478, occasional)
- DHRSX (dehydrogenase/reductase X-linked): congenital disorder of glycosylation, type 1DD (OMIM:301133, 1/4)
- DNAJC21 (DnaJ heat shock protein family (Hsp40) member C21): Shwachman-Diamond syndrome (ORPHA:811, very rare)
- DOLK (dolichol kinase): DK1-CDG (ORPHA:91131, frequent); DK1-congenital disorder of glycosylation (OMIM:610768, 3/4)
- DSG1 (desmoglein 1): severe dermatitis-multiple allergies-metabolic wasting syndrome (OMIM:615508, 3/3)
- DSP (desmoplakin): cardiomyopathy, dilated, with wooly hair, keratoderma, and tooth agenesis (OMIM:615821, occasional)
- DUSP6 (dual specificity phosphatase 6): Kallmann syndrome (ORPHA:478, occasional)
- EBP (EBP cholestenol delta-isomerase): MEND syndrome (ORPHA:401973, frequent); X-linked dominant chondrodysplasia punctata (ORPHA:35173, frequent); MEND syndrome (OMIM:300960)
- EFL1 (elongation factor like GTPase 1): Shwachman-Diamond syndrome (ORPHA:811, very rare)
- ELOVL1 (ELOVL fatty acid elongase 1): ichthyotic keratoderma, spasticity, hypomyelination, and dysmorphic facial features (OMIM:618527, 2/2)
- ELOVL4 (ELOVL fatty acid elongase 4): ichthyosis, spastic quadriplegia, and impaired intellectual development (OMIM:614457, 2/2)
- EMD (emerin): X-linked Emery-Dreifuss muscular dystrophy (ORPHA:98863, occasional)
- EMX2 (empty spiracles homeobox 2): Kallmann syndrome (ORPHA:478, occasional)
- ERCC2 (ERCC excision repair 2, TFIIH core complex helicase subunit): Trichothiodystrophy (ORPHA:33364, occasional)
- ERCC3 (ERCC excision repair 3, TFIIH core complex helicase subunit): Trichothiodystrophy (ORPHA:33364, occasional); trichothiodystrophy 2, photosensitive (OMIM:616390, 2/2)
- FEZF1 (FEZ family zinc finger 1): Kallmann syndrome (ORPHA:478, occasional)
- FGF17 (fibroblast growth factor 17): Kallmann syndrome (ORPHA:478, occasional)
- FGF8 (fibroblast growth factor 8): Kallmann syndrome (ORPHA:478, occasional)
- FGFR1 (fibroblast growth factor receptor 1): Kallmann syndrome (ORPHA:478, occasional)
- FHL1 (four and a half LIM domains 1): X-linked Emery-Dreifuss muscular dystrophy (ORPHA:98863, occasional)
- FITM2 (fat storage inducing transmembrane protein 2): Siddiqi syndrome (OMIM:618635, 5/5)
- FLG (filaggrin): autosomal dominant ichthyosis vulgaris (OMIM:146700); Recessive X-linked ichthyosis (ORPHA:461, very frequent)
- FLRT3 (fibronectin leucine rich transmembrane protein 3): Kallmann syndrome (ORPHA:478, occasional)
- GBA1 (glucosylceramidase beta 1): Gaucher disease perinatal lethal (OMIM:608013); Fetal Gaucher disease (ORPHA:85212, very frequent); Gaucher disease type 2 (ORPHA:77260, occasional)
- GINS1 (GINS complex subunit 1): combined immunodeficiency due to GINS1 deficiency (OMIM:617827, 1/5)
- GJB2 (gap junction protein beta 2): ichthyosis, hystrix-like, with hearing loss (OMIM:602540, 1/1); Keratoderma hereditarium mutilans (ORPHA:494, occasional); autosomal dominant keratitis-ichthyosis-hearing loss syndrome (OMIM:148210, 1/1)
- GNB2 (G protein subunit beta 2): neurodevelopmental disorder with hypotonia and dysmorphic facies (OMIM:619503, 1/12)
- GTF2E2 (general transcription factor IIE subunit 2): trichothiodystrophy 6, nonphotosensitive (OMIM:616943, 2/2); Trichothiodystrophy (ORPHA:33364, occasional)
- GTF2H5 (general transcription factor IIH subunit 5): Trichothiodystrophy (ORPHA:33364, occasional); trichothiodystrophy 3, photosensitive (OMIM:616395, 3/4)
- HESX1 (HESX homeobox 1): Kallmann syndrome (ORPHA:478, occasional)
- HRAS (HRas proto-oncogene, GTPase): linear nevus sebaceous syndrome (OMIM:163200)
- HS6ST1 (heparan sulfate 6-O-sulfotransferase 1): Kallmann syndrome (ORPHA:478, occasional)
- IL17RD (interleukin 17 receptor D): Kallmann syndrome (ORPHA:478, occasional)
- IL2RB (interleukin 2 receptor subunit beta): immunodeficiency 63 with lymphoproliferation and autoimmunity (OMIM:618495)
- ITGB6 (integrin subunit beta 6): Alopecia-intellectual disability syndrome (ORPHA:2850, frequent)
- KRAS (KRas proto-oncogene, GTPase): cardiofaciocutaneous syndrome 1 (OMIM:115150); Cardiofaciocutaneous syndrome (ORPHA:1340, frequent); linear nevus sebaceous syndrome (OMIM:163200)
- KRT1 (keratin 1): Autosomal dominant epidermolytic ichthyosis (ORPHA:312, very frequent); Annular Epidermolytic Ichthyosis 2 (OMIM:620148, 1/1); Ichthyosis hystrix of Curth-Macklin (ORPHA:79503, very frequent)
- KRT10 (keratin 10): Autosomal dominant epidermolytic ichthyosis (ORPHA:312, very frequent); ichthyosis, annular epidermolytic 1 (OMIM:607602, 2/2); congenital reticular ichthyosiform erythroderma (OMIM:609165, 6/6)
- KRT2 (keratin 2): Superficial epidermolytic ichthyosis (ORPHA:455, very frequent)
- LIPN (lipase family member N): Lamellar ichthyosis (ORPHA:313, very frequent); autosomal recessive congenital ichthyosis 8 (OMIM:613943, 7/7)
- LMNA (lamin A/C): Autosomal recessive Emery-Dreifuss muscular dystrophy (ORPHA:98855, occasional); Autosomal dominant Emery-Dreifuss muscular dystrophy (ORPHA:98853, occasional)
- LSS (lanosterol synthase): Alopecia-intellectual disability syndrome (ORPHA:2850, frequent); alopecia-intellectual disability syndrome 4 (OMIM:618840)
- MAP2K1 (mitogen-activated protein kinase kinase 1): cardiofaciocutaneous syndrome 1 (OMIM:115150); Cardiofaciocutaneous syndrome (ORPHA:1340, frequent)
- MAP2K2 (mitogen-activated protein kinase kinase 2): cardiofaciocutaneous syndrome 1 (OMIM:115150); Cardiofaciocutaneous syndrome (ORPHA:1340, frequent)
- MARS1 (methionyl-tRNA synthetase 1): trichothiodystrophy 9, nonphotosensitive (OMIM:619692, 1/1)
- MBTPS1 (membrane bound transcription factor peptidase, site 1): cataract, alopecia, oral mucosal disorder, and psoriasis-like syndrome (OMIM:621252, 2/2)
- MBTPS2 (membrane bound transcription factor peptidase, site 2): Ichthyosis follicularis-alopecia-photophobia syndrome (ORPHA:2273, very frequent); BRESEK syndrome (ORPHA:85284, occasional)
- MPDU1 (mannose-P-dolichol utilization defect 1): MPDU1-CDG (ORPHA:79323, occasional)
- MPLKIP (M-phase specific PLK1 interacting protein): Trichothiodystrophy (ORPHA:33364, occasional)
- MSMO1 (methylsterol monooxygenase 1): microcephaly-congenital cataract-psoriasiform dermatitis syndrome (OMIM:616834, 1/1)
- NDNF (neuron derived neurotrophic factor): Kallmann syndrome (ORPHA:478, occasional)
- NEK9 (NIMA related kinase 9): Nevus comedonicus syndrome (ORPHA:64754, occasional)
- NIPAL4 (NIPA like domain containing 4): Lamellar ichthyosis (ORPHA:313, very frequent); Congenital ichthyosiform erythroderma (ORPHA:79394, very frequent)
- NLRP3 (NLR family pyrin domain containing 3): Muckle-Wells syndrome (ORPHA:575, occasional)
- NOD2 (nucleotide binding oligomerization domain containing 2): Blau syndrome (ORPHA:90340, occasional)
- NRAS (NRAS proto-oncogene, GTPase): linear nevus sebaceous syndrome (OMIM:163200)
- ORAI1 (ORAI calcium release-activated calcium modulator 1): Stormorken-Sjaastad-Langslet syndrome (ORPHA:3204, very frequent)
- OSBPL2 (oxysterol binding protein like 2): dyschromatosis, ichthyosis, deafness, and atopic disease (OMIM:621400, 2/2)
- PEX1 (peroxisomal biogenesis factor 1): Deafness-enamel hypoplasia-nail defects syndrome (ORPHA:3220, occasional); Infantile Refsum disease (ORPHA:772, occasional)
- PEX10 (peroxisomal biogenesis factor 10): Infantile Refsum disease (ORPHA:772, occasional)
- PEX11B (peroxisomal biogenesis factor 11 beta): Infantile Refsum disease (ORPHA:772, occasional)
- PEX12 (peroxisomal biogenesis factor 12): Infantile Refsum disease (ORPHA:772, occasional)
- PEX13 (peroxisomal biogenesis factor 13): Infantile Refsum disease (ORPHA:772, occasional)
- PEX14 (peroxisomal biogenesis factor 14): Infantile Refsum disease (ORPHA:772, occasional)
- PEX16 (peroxisomal biogenesis factor 16): Infantile Refsum disease (ORPHA:772, occasional)
- PEX19 (peroxisomal biogenesis factor 19): Infantile Refsum disease (ORPHA:772, occasional)
- PEX2 (peroxisomal biogenesis factor 2): Infantile Refsum disease (ORPHA:772, occasional)
- PEX26 (peroxisomal biogenesis factor 26): Infantile Refsum disease (ORPHA:772, occasional)
- PEX3 (peroxisomal biogenesis factor 3): Infantile Refsum disease (ORPHA:772, occasional)
- PEX5 (peroxisomal biogenesis factor 5): Infantile Refsum disease (ORPHA:772, occasional)
- PEX6 (peroxisomal biogenesis factor 6): Deafness-enamel hypoplasia-nail defects syndrome (ORPHA:3220, occasional); Infantile Refsum disease (ORPHA:772, occasional)
- PEX7 (peroxisomal biogenesis factor 7): adult Refsum disease (OMIM:266500); rhizomelic chondrodysplasia punctata type 1 (OMIM:215100); peroxisome biogenesis disorder 9B (OMIM:614879); 1 more
- PHGDH (phosphoglycerate dehydrogenase): Neu-Laxova syndrome 1 (OMIM:256520, 2/3)
- PHYH (phytanoyl-CoA 2-hydroxylase): adult Refsum disease (OMIM:266500); Adult Refsum disease (ORPHA:773, very frequent)
- PIGA (phosphatidylinositol glycan anchor biosynthesis class A): multiple congenital anomalies-hypotonia-seizures syndrome 2 (OMIM:300868, occasional); NEURODEVELOPMENTAL DISORDER WITH EPILEPSY AND HEMOCHROMATOSIS (OMIM:301072, 4/6)
- PIGL (phosphatidylinositol glycan anchor biosynthesis class L): CHIME syndrome (ORPHA:3474, very frequent); CHIME syndrome (OMIM:280000, 8/8)
- PNPLA1 (patatin like domain 1, omega-hydroxyceramide transacylase): Congenital ichthyosiform erythroderma (ORPHA:79394, very frequent)
- PNPLA2 (patatin like domain 2, triacylglycerol lipase): Primary triglyceride deposit cardiomyovasculopathy (ORPHA:565612); Neutral lipid storage disease with myopathy (ORPHA:98908)
- POMP (proteasome maturation protein): keratosis linearis-ichthyosis congenita-sclerosing keratoderma syndrome (OMIM:601952); Keratosis linearis-ichthyosis congenita-sclerosing keratoderma syndrome (ORPHA:281201, very frequent)
- PPP1R13L (protein phosphatase 1 regulatory subunit 13 like): arrhythmogenic cardiomyopathy with variable ectodermal abnormalities (OMIM:620519, 2/12)
- PROK2 (prokineticin 2): Kallmann syndrome (ORPHA:478, occasional)
- PROKR2 (prokineticin receptor 2): Kallmann syndrome (ORPHA:478, occasional)
- PSAT1 (phosphoserine aminotransferase 1): Phosphoserine aminotransferase deficiency, infantile/juvenile form (ORPHA:284417, occasional); Neu-Laxova syndrome 2 (OMIM:616038, 12/12)
- RIN2 (Ras and Rab interactor 2): RIN2 syndrome (OMIM:613075, 1/7)
- RNF113A (ring finger protein 113A): Trichothiodystrophy (ORPHA:33364, occasional)
- RNU6ATAC (RNA, U6atac small nuclear): Mendez-Johnson immunoneurologic syndrome (OMIM:621585, 1/1)
- SBDS (SBDS ribosome maturation factor): Shwachman-Diamond syndrome (ORPHA:811, very rare)
- SDR9C7 (short chain dehydrogenase/reductase family 9C member 7): Lamellar ichthyosis (ORPHA:313, very frequent); ichthyosis, congenital, autosomal recessive 13 (OMIM:617574); Congenital ichthyosiform erythroderma (ORPHA:79394, very frequent)
- SEMA3A (semaphorin 3A): Kallmann syndrome (ORPHA:478, occasional)
- SGPL1 (sphingosine-1-phosphate lyase 1): nephrotic syndrome 14 (OMIM:617575, 4/5)
- SHOC2 (SHOC2 leucine rich repeat scaffold protein): Noonan syndrome-like disorder with loose anagen hair 1 (OMIM:607721, 2/25)
- SLC27A4 (solute carrier family 27 member 4): Ichthyosis-prematurity syndrome (ORPHA:88621, very frequent)
- SLC29A3 (solute carrier family 29 member 3): H syndrome (ORPHA:168569, occasional)
- SLURP1 (secreted LY6/PLAUR domain containing 1): Mal de Meleda (ORPHA:87503, occasional); mal de Meleda (OMIM:248300)
- SMARCA2 (SWI/SNF related BAF chromatin remodeling complex subunit ATPase 2): intellectual disability-sparse hair-brachydactyly syndrome (OMIM:601358, 1/3)
- SNAP29 (synaptosome associated protein 29): CEDNIK syndrome (ORPHA:66631, very frequent); CEDNIK syndrome (OMIM:609528, 7/7)
- SOX10 (SRY-box transcription factor 10): Kallmann syndrome (ORPHA:478, occasional)
- SPINK5 (serine peptidase inhibitor Kazal type 5): Netherton syndrome (OMIM:256500, 3/3)
- SPRY4 (sprouty RTK signaling antagonist 4): Kallmann syndrome (ORPHA:478, occasional)
- SRD5A3 (steroid 5 alpha-reductase 3): SRD5A3-congenital disorder of glycosylation (OMIM:612379, 4/7); SRD5A3-CDG (ORPHA:324737, frequent)
- ST14 (ST14 transmembrane serine protease matriptase): Ichthyosis-hypotrichosis syndrome (ORPHA:91132, very frequent)
- STIM1 (stromal interaction molecule 1): Stormorken syndrome (OMIM:185070, 4/5); Stormorken-Sjaastad-Langslet syndrome (ORPHA:3204, very frequent)
- STS (steroid sulfatase): Syndromic recessive X-linked ichthyosis (ORPHA:281090, very frequent); recessive X-linked ichthyosis (OMIM:308100, 35/35); Recessive X-linked ichthyosis (ORPHA:461, very frequent)
- SULT2B1 (sulfotransferase family 2B member 1): Lamellar ichthyosis (ORPHA:313, very frequent); Congenital ichthyosiform erythroderma (ORPHA:79394, very frequent)
- SUMF1 (sulfatase modifying factor 1): mucosulfatidosis (OMIM:272200); Multiple sulfatase deficiency (ORPHA:585, very frequent)
- SYNE1 (spectrin repeat containing nuclear envelope protein 1): Autosomal dominant Emery-Dreifuss muscular dystrophy (ORPHA:98853, occasional)
- SYNE2 (spectrin repeat containing nuclear envelope protein 2): Autosomal dominant Emery-Dreifuss muscular dystrophy (ORPHA:98853, occasional)
- TACR3 (tachykinin receptor 3): Kallmann syndrome (ORPHA:478, occasional)
- TARS1 (threonyl-tRNA synthetase 1): trichothiodystrophy 7, nonphotosensitive (OMIM:618546, 1/2); Trichothiodystrophy (ORPHA:33364, occasional)
- TGM1 (transglutaminase 1): autosomal recessive congenital ichthyosis 1 (OMIM:242300, 17/17); Self-improving collodion baby (ORPHA:281122, very frequent); Bathing suit ichthyosis (ORPHA:100976, very frequent); 2 more
- TGM5 (transglutaminase 5): Acral peeling skin syndrome (ORPHA:263534, frequent)
- TMEM43 (transmembrane protein 43): Autosomal dominant Emery-Dreifuss muscular dystrophy (ORPHA:98853, occasional)
- VIPAS39 (VPS33B interacting protein, apical-basolateral polarity regulator, spe-39 homolog): Arthrogryposis-renal dysfunction-cholestasis syndrome (ORPHA:2697, frequent); arthrogryposis, renal dysfunction, and cholestasis 2 (OMIM:613404)
- VPS33B (VPS33B late endosome and lysosome associated): Arthrogryposis-renal dysfunction-cholestasis syndrome (ORPHA:2697, frequent); arthrogryposis, renal dysfunction, and cholestasis 1 (OMIM:208085); keratoderma-ichthyosis-deafness syndrome, autosomal recessive (OMIM:620009, 3/3)
- WDR11 (WD repeat domain 11): Kallmann syndrome (ORPHA:478, occasional)

Genes in whose patients this phenotype was looked for and not seen (2):
- GTF2H4 (general transcription factor IIH subunit 4): (OMIM:621435, 0/1)
- PNPLA2 : neutral lipid storage myopathy (OMIM:610717, 0/3)

Further genes annotated to more specific terms (8):
ABHD5, GJB6, KDSR, KLK11, KRT9, LORICRIN, NSDHL, SREBF1
